Organism: Escherichia coli K-12
Source: Gene Ontology annotations
Aspect: biological process
Evidence codes: IBA biological aspect of ancestor; IDA direct assay; IEA electronic annotation; IMP mutant phenotype

Genes annotated directly (5):
- cybB (superoxide oxidase): acts upstream of or within, IMP PMID:29915379
- sodA (superoxide dismutase (Mn)): acts upstream of or within, IDA PMID:4943714 | involved in, IBA
- trxB (thioredoxin reductase): involved in, IEA
- sodB (superoxide dismutase (Fe)): acts upstream of or within, IDA PMID:1447175
- sodC (superoxide dismutase (Cu-Zn)): involved in, IBA

GO term: removal of superoxide radicals
Any process, acting at the cellular level, involved in removing superoxide radicals (O2-) from a cell or organism, e.g. by conversion to dioxygen (O2) and hydrogen peroxide (H2O2).
Identifier: GO:0019430
Synonyms: cellular detoxification of superoxide radicals; removal of O2-; removal of oxygen free radicals
Parent terms: is a superoxide metabolic process; is a cellular oxidant detoxification; part of cellular response to superoxide
